Recurrent Burkholderia cepacia infection
Homo sapiens, Human Phenotype Ontology gene annotations

Identifier: HP:0002842
Synonyms: Chronic Burkholderia cepacia infection; Persistent Burkholderia cepacia infection; Recurrent Burkholderia cepacia infections
Parent terms: is a Recurrent gram-negative bacterial infections; is a Unusual Burkholderia cepacia infection

Genes with this phenotype in their diseases (23):
- CEACAM3 (CEA cell adhesion molecule 3): Cystic fibrosis (ORPHA:586, very rare)
- CEACAM6 (CEA cell adhesion molecule 6): Cystic fibrosis (ORPHA:586, very rare)
- CFTR (CF transmembrane conductance regulator): Cystic fibrosis (ORPHA:586, very rare)
- CLCA4 (chloride channel accessory 4): Cystic fibrosis (ORPHA:586, very rare)
- CYBA (cytochrome b-245 alpha chain): granulomatous disease, chronic, autosomal recessive, cytochrome b-negative (OMIM:233690)
- CYBB (cytochrome b-245 beta chain): granulomatous disease, chronic, X-linked (OMIM:306400)
- DCTN4 (dynactin subunit 4): Cystic fibrosis (ORPHA:586, very rare)
- EDNRA (endothelin receptor type A): Cystic fibrosis (ORPHA:586, very rare)
- GCLC (glutamate-cysteine ligase catalytic subunit): Cystic fibrosis (ORPHA:586, very rare)
- GSTM3 (glutathione S-transferase mu 3): Cystic fibrosis (ORPHA:586, very rare)
- HFE (homeostatic iron regulator): Cystic fibrosis (ORPHA:586, very rare)
- HMOX1 (heme oxygenase 1): Cystic fibrosis (ORPHA:586, very rare)
- KCNN4 (potassium calcium-activated channel subfamily N member 4): Cystic fibrosis (ORPHA:586, very rare)
- MIF (macrophage migration inhibitory factor): Cystic fibrosis (ORPHA:586, very rare)
- NCF1 (neutrophil cytosolic factor 1): granulomatous disease, chronic, autosomal recessive, cytochrome b-positive, type 1 (OMIM:233700)
- NCF2 (neutrophil cytosolic factor 2): granulomatous disease, chronic, autosomal recessive, cytochrome b-positive, type 2 (OMIM:233710)
- SERPINA1 (serpin family A member 1): Cystic fibrosis (ORPHA:586, very rare)
- SLC11A1 (solute carrier family 11 member 1): Cystic fibrosis (ORPHA:586, very rare)
- SLC26A9 (solute carrier family 26 member 9): Cystic fibrosis (ORPHA:586, very rare)
- SLC6A14 (solute carrier family 6 member 14): Cystic fibrosis (ORPHA:586, very rare)
- SLC9A3 (solute carrier family 9 member A3): Cystic fibrosis (ORPHA:586, very rare)
- STX1A (syntaxin 1A): Cystic fibrosis (ORPHA:586, very rare)
- TGFB1 (transforming growth factor beta 1): Cystic fibrosis (ORPHA:586, very rare)
